# ERH

Organism: Homo sapiens
Source: Harmonizome dataset MSigDB Cancer Gene Co-expression Modules
Set type: co-expressed gene
Association: gene-gene associations by co-expression of genes across collections of microarray samples
Measurement: gene expression by microarray or RNA-seq

enhancer of rudimentary homolog (Drosophila).  (NCBI Entrez Gene Database, 2079)

Genes (114):
EIF3K, NDUFA2, ATP5MC1, CYC1, SNRPE, POLR2G, PCNA, DYNLL1, PSMB7, HSP90AA1, EIF4A1, PRMT1, CSNK2B, COX4I1, U2AF1, ATP5MF, NDUFS3, NONO, CCT7, SRSF3, HNRNPUL1, SOD1, PRDX1, NEDD8, ERH,
SRSF9, SRP14, PSMB4, SUMO2, UQCRB, UQCRFS1, XRCC6, ATP5F1C, PSMB3, TUFM, PSMA4, HAX1, DEK, COX6A1, HNRNPA3, HDAC1, EIF3C, HPRT1, PSMA2, RAN, H2AZ2, UBE2I, BANF1, COX7B, GANAB,
YWHAB, HSPD1, TRIM28, RHEB, CNBP, YWHAZ, CBX3, PARK7, ACLY, NDUFA1, PUF60, COX5B, EIF4H, GDI2, ATP5MC3, KARS1, UQCRH, PSMD8, STARD7, YY1, SET, PSMB1, STOML2, NARS1, SNRPG,
DDX49, RALY, PSMC1, IFT25, STRAP, JTB, ELOC, COX7C, HNRNPC, CDC123, COX6B1, DRG1, UBA2, MDH1, PHB2, CALM2, UBE2L3, YWHAQ, SRP9, BZW1, PDCD6, SNRPB, COPS5, UTP18, SUMO3,
SLC25A3, SNRPD2, C1QBP, HMGN1, EEF1E1, SNRPB2, CCT3, POLR2I, CCT2, NUCLEOLIN, RNPS1, ACP1, NME1, NDUFAB1

Link: http://www.broadinstitute.org/gsea/msigdb/cards/MORF_ERH
